CXCR1 chemokine receptor binding
Mus musculus, Gene Ontology annotations

Binding to a CXCR1 chemokine receptor.

Identifier: GO:0045237
Parent terms: is a interleukin-8 receptor binding
Aspect: molecular function
Evidence codes: IEA electronic annotation; ISO sequence orthology

Genes annotated directly (1):
- Cx3cl1 (C-X3-C motif chemokine ligand 1): enables, IEA; ISO
